ZNF174 (zinc finger protein 174)
Homo sapiens, ChEA3 tissue library, lung

Content: genes co-expressed with the factor in samples of this tissue

Co-expressed genes (300):
POLDIP2, RP11-27I1.4, RIOX1, RITA1, ATG101, MGAT2, OVCA2, SMURF2P1, WASHC2FP, TTC36, FAM86FP, BTNL10P, CTD-2574D22.6, RP11-145E5.5, AC092835.2, PGBD4P3, RNF2P1, RP11-343C2.9, AC213203.1, BEND3P3, CDRT15, SYNJ2BP-COX16, CDRT15P1, ALX3, ST3GAL1P1,
AC243587.1, HMGN2P5, ADAM21, FAM25A, GCSHP3, SNX18P26, SAPCD1, PFN1P4, TUBA1B, TRGV1, CCL27, RP11-551L14.8, RCN1, BMS1P7, ULK4P3, PTCHD3P1, STRIP1, DCST1, AC010642.2, CSPG4P5, OGFOD2, AL450992.6, BMS1P21, RP11-403I13.4, RP11-23J9.7,
RP11-402G3.3, RPSAP41, RP11-392E22.5, FTCDNL1, AGAP10P, YTHDF3, LA16C-306E5.2, RP11-613H2.1, OR6E1P, RPL13AP6, MRPL35P3, PDE4DIPP4, IFITM4P, FXYD6-FXYD2, RP11-15B24.3, PYY2, RP11-182J1.14, FAM25BP, RP11-690I21.3, AC018804.6, BCRP1, DUXAP8, PFN1P6, COX7BP2, RP11-84A14.6,
DEFB109B, RP11-508N22.9, XX-FW81066F1.2, RP3-511B24.5, LGALS9DP, RP11-74M13.5, AC009120.3, GAPDHS, TRIM26BP, CTD-2285G11.1, HCG22, RP11-192N10.2, RP13-210D15.4, GLUD1P6, RP11-346J10.2, RPS21P4, RP11-741G21.1, TPBGL, AC131097.4, RP11-672F9.1, RP11-131M6.1, RP11-1281K21.2, GPR79P, ULK4P2, RP11-123K3.4,
CYP4A26P, CLDN34, OR6U2P, TDH, AC005779.2, E2F4, CTC-312O10.2, PTP4A1P6, GPAA1P1, RP11-402G3.5, OR52H2P, TMEM102, RP11-727A23.8, RP11-100G15.12, RP11-752G15.4, AC055876.1, RP11-586K12.13, AC090774.2, RP11-403I13.9, OR5BK1P, PDZK1P1, AC007272.3, GFER, AC073135.8, CICP6,
PCBP2P1, RP11-481L19.3, PFN1P8, RP11-96L14.7, ENPP7P7, AGAP13P, NIPA2P1, KRT18P60, RP11-477J21.2, RP5-937E21.8, OR5BA1P, OR7E101P, OR52V1P, RP11-404P21.9, RPL23AP34, RP11-250H24.2, RP1-172H20.4, RP13-210D15.9, HAND2, RP11-644F5.15, BMS1P4, RP13-228J13.10, GRIFIN, REG3G, ENPP7P5,
RP11-481L19.2, FAM74A3, ERLEC1P1, AC023908.1, KRT8P47, OR2A42, BMS1, GLUD1P2, MRPS31P4, C6orf47, MED28P8, FAM151A, CTC-250P20.2, SIGLEC22P, SPINK7, CCDC196, LA16C-60H5.7, RP11-605P22.1, TSSK2, FAM238A, UGT2B10, KRTAP5-2, AC073464.7, RP11-403P17.5, TUBA3E,
ETDB, OR8T1P, HCG27, ZNF512, OR10AB1P, PLGLB2, RP11-505K9.4, C14orf180, RP11-274B21.13, OOSP1, MBLAC1, RP11-848G14.2, PLGLA, SVIL2P, RP3-465N24.5, DFFBP1, OR5BT1P, OR5E1P, RP11-166N6.3, AC004381.8, RNF186, GOLGA8M, NUP210P3, SLC25A18, RP11-1305N21.3,
ACSM5P1, CH17-385C13.2, AC007283.4, RP11-81A22.5, PFN1P3, RP13-644M16.4, RP11-368M16.7, BPIFB9P, AC027682.1, MRPS6P2, RP11-382B18.5, RP11-1280N14.3, BP-2171C21.2, OR2A1, GS1-124K5.8, RP11-576N17.3, SLC30A5, VENTXP6, RHOXF1P1, AQP2, ULK4P1, PPP1R2P4, LY6L, RP11-303G3.6, ARL6IP4,
SMIM10L2B, ZDHHC4P1, RP11-343C2.7, NOL12, AC093724.2, RP11-645C24.4, AC114737.3, PRIM2, PARG, ANKRD62P1, RP11-266K4.1, RP11-23J9.6, RP11-157L3.6, RP11-213G2.1, ZFP90, SMIM26, LRIF1, OR56B4, FAM91A1, ENPP7P4, ZNF550, GLUD2, IGHE, AC007389.1, FADD,
BEND3P1, RNF26, RP5-1173I20.1, SLC25A24P1, AC093063.2, RP11-697N18.3, TUBA3D, TMED6, RP11-369J21.13, RP11-322N21.2, RP11-231C14.6, RP11-506K19.1, RP11-702H23.2, RP11-113C12.4, ZNRF2P2, CTD-2313N18.7, RP11-307N16.6, RP11-50E11.2, SPATA20P1, DPPA2P4, RP11-686G8.1, AC244489.1, BMS1P3, AL365273.1, DEFB109A,
TSSK1B, RP11-723O4.3, SULT1A3, RP11-73B2.6, VPS11, TEN1, ANKRD18CP, MYH7, TMED11P, ZNF205, MED27, RP11-986G18.3, AC018735.1, HMGN2P28, AC005822.1, UBE2Q2P11, RP11-795F19.5, NT5C1B, NSFL1C, MTX1, RP11-141C7.2, PCBP2, CTC-527H23.1, RAB28P5, RP11-322E11.6
